# PRSS42

Organism: Homo sapiens
Source: miEAA, miRTarBase mature

microRNAs (7):
hsa-miR-3162-3p hsa-miR-3189-5p hsa-miR-4267 hsa-miR-4758-3p hsa-miR-5699-5p hsa-miR-619-3p hsa-miR-7851-3p
